Organism: Mus musculus
Source: Alliance of Genome Resources disease annotations
Evidence codes: IEA electronic annotation

Associated genes (4):
- H2-Aa (histocompatibility 2, class II antigen A, alpha): implicated via orthology, IEA based on HLA-DQA1 (Hsa)
- H2-Ab1 (histocompatibility 2, class II antigen A, beta 1): implicated via orthology, IEA based on HLA-DQB1 (Hsa)
- H2-Eb1 (histocompatibility 2, class II antigen E beta): implicated via orthology, IEA based on HLA-DRB1 (Hsa)
- H2-Eb2 (histocompatibility 2, class II antigen E beta2): implicated via orthology, IEA based on HLA-DRB1 (Hsa)

Disease: autoimmune polyendocrine syndrome type 2
An autoimmune polyendocrine syndrome that is characterized by abnormal functioning of the immune system that causes auto-reactivity against endocrine organs. It is more heterogeneous and has not been linked to one gene.
Identifier: DOID:0050168
Synonyms: APS2; autoimmune polyendocrine syndrome type II; autoimmune polyglandular syndrome type II; multiple endocrine deficiency syndrome, type 2; polyglandular autoimmune syndrome, type 2; polyglandular deficiency syndrome, type 2
Parent terms: is a autoimmune polyendocrine syndrome
